Organism: Homo sapiens
Source: Enrichr library Rummagene kinases
Set type: gene sets mined from supplementary tables of open-access papers
Resource: https://rummagene.com/

Genes (709):
A2M, ABCF1, ACADM, ACIN1, ACTBL2, ACTC1, ACTG1, ACTN1, ACTN4, AGA, AHCY, AKAP9, ALDH18A1, ALDOA, ALMS1, ALOX12B, ALOXE3, ALYREF, AMOT, ANXA1, ANXA2, ANXA2P2, ANXA5, AP2B1, APOA1,
APOB, APOD, APRT, ARF1, ARF4, ARG1, ARGLU1, ARL6IP4, ARPC4, ASAH1, ATAD3A, ATAD3B, ATAD3C, ATP5F1A, ATP5F1B, AZGP1, B2M, BCLAF1, BLMH, BPIFA1, BPIFB1, BTN1A1, BUB3, C2CD3, C3,
CACYBP, CALML5, CAND1, CAPN1, CAPRIN1, CASP14, CAT, CBX3, CBX5, CCDC124, CCDC138, CCDC14, CCDC77, CCP110, CCT2, CCT3, CCT4, CCT5, CCT6A, CCT7, CCT8, CD55, CD59, CDC5L, CDK5RAP2,
CDSN, CEP120, CEP128, CEP131, CEP135, CEP152, CEP170, CEP192, CEP250, CEP290, CEP295, CEP350, CEP55, CEP57, CEP57L1, CEP63, CEP68, CEP72, CEP78, CEP95, CEP97, CHERP, CHTOP, CIT, CKAP4,
CKAP5, CKB, CKMT1A, CKMT1B, CLTC, CNTRL, COL1A1, COL1A2, COL4A1, COL4A2, CORO1C, CPA4, CPNE3, CPS1, CROCC, CS, CSE1L, CSNK1D, CST6, CSTA, CSTB, CTNND1, CTSD, CUX2, DARS1,
DDX1, DDX17, DDX18, DDX21, DDX39B, DDX3X, DDX41, DDX46, DDX5, DEK, DGKA, DHX15, DHX30, DHX9, DKC1, DMBT1, DNAH5, DNAJA1, DNM2, DRG1, DSC1, DSC3, DSG1, DSG2, DSP,
DST, DSTN, DYNC1H1, DYNLL1, EBNA1BP2, ECM1, EEF1A1, EEF1A1P5, EEF1B2, EEF1D, EEF1G, EEF2, EFTUD2, EGFL7, EIF1AX, EIF1AY, EIF2S1, EIF2S2, EIF2S3, EIF2S3B, EIF3A, EIF3B, EIF3C, EIF3CL, EIF3D,
EIF3E, EIF3L, EIF4A1, EIF4A3, EIF5A, EIF5AL1, ELAVL1, EMD, EMG1, EMILIN3, ENO1, EPRS1, ERH, ETFA, ETFB, EVC2, EVPL, EWSR1, EXOSC10, EXOSC4, F13A1, FABP5, FABP5P3, FAM133A, FAM133B,
FASN, FAU, FBL, FEN1, FGG, FKBP4, FLNA, FLNB, FN1, FUS, FXR1, G3BP1, GAPDH, GDF15, GDI2, GGCT, GLUL, GM2A, GNAI2, GNAI3, GNAS, GNB1, GNG12, GNL3, GOLGA4,
GPNMB, GSDMA, GSN, GSTP1, GTF2I, H1-0, H1-10, H1-2, H1-4, H2AC20, H2AC4, H2AC8, H2AZ2, H2BC13, H3-3A, H3-5, HADHA, HADHB, HAL, HBA1, HBA2, HBB, HBD, HDLBP, HMGA1,
HMGN2, HNRNPA0, HNRNPA1, HNRNPA1L2, HNRNPA1L3, HNRNPA2B1, HNRNPA3, HNRNPC, HNRNPCL1, HNRNPCL2, HNRNPCL4, HNRNPD, HNRNPF, HNRNPH1, HNRNPH3, HNRNPK, HNRNPL, HNRNPM, HNRNPU, HP, HP1BP3, HPR, HPX, HSD17B10, HSD17B4,
HSP90AA1, HSP90AA4P, HSP90AB1, HSP90AB3P, HSP90B1, HSP90B2P, HSPA1B, HSPA5, HSPA8, HSPA9, HSPB1, HSPD1, HSPE1, IARS1, IDE, IDH3A, IFFO1, IGF2BP1, IK, ILF2, ILF3, IMPDH2, IPO5, IRS4, ISOC1,
IVL, JCHAIN, JUP, KARS1, KBTBD8, KHDRBS1, KIAA0825, KIAA1328, KIF14, KIF20B, KIF23, KIF2A, KIF2C, KIF4A, KIF4B, KIF7, KLK5, KPNB1, KPRP, KRT18, KRT6A, KRT6B, KRT6C, KRT76, LCN2,
LDHA, LDHB, LDLR, LGALS3, LGALS7, LGALS7B, LMNA, LMNB1, LMNB2, LONP1, LRPPRC, LRRC40, LRRC47, LRRC59, LRRC8E, LTBP1, LTBP4, LTF, LUC7L, LUC7L2, LUC7L3, LYZ, MACROH2A1, MACROH2A2, MAGOHB,
MAP4, MATR3, MCM10, MDH2, MDK, MIB1, MKI67, MSN, MTHFD1, MTHFD1L, MTREX, MUC5B, MYH9, MYO1C, NACA, NCCRP1, NEK2, NES, NHP2, NIN, NME1-NME2, NME2, NME2P1, NOC2L, NOLC1,
NONO, NOP2, NOP56, NOP58, NPM1, NUCB1, NUCLEOLIN, NUDT10, NUDT11, NUMA1, NUP93, NUP98, OAT, ODF2, OFD1, PA2G4, PABPC1, PABPC3, PAICS, PARP1, PATJ, PCBP1, PCBP2, PCM1, PCNT,
PDCD6IP, PDHA1, PDHB, PEBP1, PERP, PFN1, PGAM1, PGAM4, PGAM5, PGK1, PHB1, PHF6, PHGDH, PHLDB1, PIGR, PIP, PKM, PKP1, PLBD1, PLK1, PLS3, PNN, PNP, POF1B, POLDIP3,
PPIA, PPIB, PPIG, PPL, PPP1CA, PPP1R18, PPP2R1A, PPP3CA, PRC1, PRDX1, PRDX2, PRDX6, PRKDC, PRP4K, PRPF19, PRPF38A, PRPF38B, PRPF40A, PRPF6, PSMA1, PSMA3, PSMA4, PSMA5, PSMA6, PSMA7,
PSMB1, PSMB5, PSMB6, PSME4, PTBP1, PTPRF, PXDN, QSOX1, RAB5C, RAB7A, RAC1, RACGAP1, RACK1, RAI14, RAN, RANGAP1, RAP1B, RAP1BL, RARS1, RB1CC1, RBBP4, RBM14, RBM14-RBM4, RBM15, RBM17,
RBM25, RBM39, RBMX, RCC1, RCC2, RNASE4, RNPS1, RPL10A, RPL11, RPL12, RPL13, RPL13A, RPL14, RPL15, RPL17, RPL18, RPL18A, RPL19, RPL21, RPL22, RPL23, RPL23A, RPL24, RPL27, RPL27A,
RPL28, RPL29, RPL3, RPL30, RPL31, RPL32, RPL34, RPL35A, RPL36, RPL37A, RPL37AP8, RPL38, RPL4, RPL5, RPL6, RPL7, RPL7A, RPL8, RPL9, RPLP0, RPLP0P6, RPLP2, RPS10, RPS11, RPS12,
RPS13, RPS14, RPS15, RPS15A, RPS16, RPS17, RPS18, RPS19, RPS2, RPS20, RPS21, RPS23, RPS24, RPS25, RPS26, RPS26P11, RPS27, RPS27A, RPS28, RPS3, RPS3A, RPS4X, RPS5, RPS6, RPS7,
RPS8, RPS9, RPSA, RPSA2, RRP15, RRP1B, RRP9, RRS1, RSRC2, RTCB, RUVBL1, RUVBL2, S100A11, S100A14, S100A16, S100A4, S100A7, S100A7A, S100A7P3, S100A8, S100A9, SAFB, SAP18, SARNP, SBSN,
SCAF1, SDR9C7, SERBP1, SERPINA1, SERPINA12, SERPINA3, SERPINB12, SERPINB3, SERPINB4, SERPINB5, SERPINB7, SERPINC1, SET, SETSIP, SF1, SF3A3, SF3B1, SF3B2, SF3B3, SFN, SFPQ, SFSWAP, SHMT2, SHROOM3, SLC25A1,
SLC25A11, SLC25A3, SLC25A5, SLURP1, SMARCA5, SND1, SNRNP200, SNRNP40, SNRNP70, SNRPA, SNRPA1, SNRPD2, SNRPD3, SNRPE, SNRPF, SNRPN, SNU13, SNURF, SON, SPICE1, SPRR1B, SPRR2A, SPRR2B, SPRR2D, SPRR2E,
SPRR2F, SPRR2G, SPTBN2, SRP14, SRP9, SRRM1, SRRM2, SRSF1, SRSF10, SRSF11, SRSF2, SRSF3, SRSF4, SRSF6, SRSF7, SRSF9, SSRP1, SSX2IP, ST13, ST13P4, ST13P5, SUB1, SUPT16H, SYNCRIP, TAGLN2,
TALDO1, TBC1D31, TCP1, TECR, TF, TGFB1, TGM1, TGM2, TGM3, TGM5, THRAP3, TIMP3, TKT, TLN1, TMPO, TOP1, TOP2A, TOP2B, TP53, TPI1, TPX2, TRA2A, TRA2B, TRMT10C, TTLL11,
TTN, TUBA1B, TUBA4A, TUBB, TUBB4B, TUFM, TXN, U2AF1, U2AF2, U2SURP, UBA1, UBE2M, UGCG, USP10, VAT1, VCL, VCP, VDAC1, VDAC2, VIM, WDR18, WDR36, WDR6, WRAP73, XRCC5,
XRCC6, XRN2, YWHAB, YWHAE, YWHAZ, ZC3H11A, ZC3H11B, ZC3H14, ZG16B

Gene list: PMC8871389-elife-70726-supp1.xlsx-HEK293T - ATM Inh V DMSO - INS-Gene Name ATM
Study: PMC8871389
